Streptomyces noursei: curated Gene Ontology annotations
Source: UniProt-GOA
Evidence codes: IDA direct assay

antibacterial peptide biosynthetic process (biological process, GO:0002780)
- albC (Cyclo(L-leucyl-L-phenylalanyl) synthase): involved in, IDA PMID:19430487

aminoacyltransferase activity (molecular function, GO:0016755)
- albC: enables, IDA PMID:19430487

hydrolase activity, acting on carbon-nitrogen (but not peptide) bonds, in cyclic amides (molecular function, GO:0016812)
- sttH (Streptothricin hydrolase): enables, IDA PMID:19897889

oxidoreductase activity, acting on the CH-CH group of donors, oxygen as acceptor (molecular function, GO:0016634)
- albA (Albonoursin synthase): enables, IDA PMID:11248691
